double-stranded telomeric DNA binding
Candida parapsilosis CDC317, Gene Ontology annotations

Binding to double-stranded telomere-associated DNA.

Identifier: GO:0003691
Parent terms: is a double-stranded DNA binding; is a telomeric repeat DNA binding
Aspect: molecular function
Evidence codes: IEA electronic annotation

Genes annotated directly (1):
- TBF1 (Tbf1p): enables, IEA
